Sparse axillary hair
Homo sapiens, Human Phenotype Ontology gene annotations

Reduced number or density of axillary hair.

Identifier: HP:0002215
Synonyms: Limited armpit hair; Little underarm hair; sparse to absent axillary hair
Parent terms: is a Sparse hair; is a Abnormality of the axillary hair

Genes with this phenotype in their diseases (60):
- GNRH1 (gonadotropin releasing hormone 1): hypogonadotropic hypogonadism 7 with or without anosmia (OMIM:146110, 1/1)
- TP63 (tumor protein p63): ectrodactyly, ectodermal dysplasia, and cleft lip-palate syndrome 3 (OMIM:604292); ADULT syndrome (OMIM:103285)
- FGFR1 (fibroblast growth factor receptor 1): hypogonadotropic hypogonadism 7 with or without anosmia (OMIM:146110, 1/1)
- AXIN2 (axin 2): oligodontia-cancer predisposition syndrome (OMIM:608615, 1/5)
- LIPH (lipase H): hypotrichosis 7 (OMIM:604379, 3/3)
- COL17A1 (collagen type XVII alpha 1 chain): Localized junctional epidermolysis bullosa (ORPHA:251393, frequent)
- WT1 (WT1 transcription factor): 46,XY partial gonadal dysgenesis (ORPHA:251510, very frequent)
- SRY (sex determining region Y): 46,XY partial gonadal dysgenesis (ORPHA:251510, very frequent)
- DUSP6 (dual specificity phosphatase 6): hypogonadotropic hypogonadism 7 with or without anosmia (OMIM:146110, 1/1)
- AR (androgen receptor): androgen insensitivity syndrome (OMIM:300068); Complete androgen insensitivity syndrome (ORPHA:99429, frequent)
- ZFPM2 (zinc finger protein, FOG family member 2): 46,XY partial gonadal dysgenesis (ORPHA:251510, very frequent)
- ORC6 (origin recognition complex subunit 6): Meier-Gorlin syndrome 3 (OMIM:613803)
- TBX3 (T-box transcription factor 3): ulnar-mammary syndrome (OMIM:181450)
- FLRT3 (fibronectin leucine rich transmembrane protein 3): hypogonadotropic hypogonadism 7 with or without anosmia (OMIM:146110, 1/1)
- GJB6 (gap junction protein beta 6): Hidrotic ectodermal dysplasia (ORPHA:189, occasional)
- WDR11 (WD repeat domain 11): hypogonadotropic hypogonadism 7 with or without anosmia (OMIM:146110, 1/1)
- SRA1 (steroid receptor RNA activator 1): hypogonadotropic hypogonadism 7 with or without anosmia (OMIM:146110, 1/1)
- SEMA3E (semaphorin 3E): hypogonadotropic hypogonadism 7 with or without anosmia (OMIM:146110, 1/1)
- NSMF (NMDA receptor synaptonuclear signaling and neuronal migration factor): hypogonadotropic hypogonadism 7 with or without anosmia (OMIM:146110, 1/1)
- NR5A1 (nuclear receptor subfamily 5 group A member 1): 46,XY partial gonadal dysgenesis (ORPHA:251510, very frequent)
- SEMA3A (semaphorin 3A): hypogonadotropic hypogonadism 7 with or without anosmia (OMIM:146110, 1/1)
- ITGB4 (integrin subunit beta 4): Localized junctional epidermolysis bullosa (ORPHA:251393, frequent)
- LHB (luteinizing hormone subunit beta): hypogonadotropic hypogonadism 23 with or without anosmia (OMIM:228300, 1/1)
- TACR3 (tachykinin receptor 3): hypogonadotropic hypogonadism 7 with or without anosmia (OMIM:146110, 1/1)
- ANOS1 (anosmin 1): hypogonadotropic hypogonadism 7 with or without anosmia (OMIM:146110, 1/1)
- LPAR6 (lysophosphatidic acid receptor 6): hypotrichosis 8 (OMIM:278150, occasional)
- KISS1 (KiSS-1 metastasis suppressor): hypogonadotropic hypogonadism 7 with or without anosmia (OMIM:146110, 1/1)
- PROKR2 (prokineticin receptor 2): hypogonadotropic hypogonadism 7 with or without anosmia (OMIM:146110, 1/1)
- CCBE1 (collagen and calcium binding EGF domains 1): Hennekam syndrome (ORPHA:2136, occasional)
- FEZF1 (FEZ family zinc finger 1): hypogonadotropic hypogonadism 7 with or without anosmia (OMIM:146110, 1/1)
- SPRY4 (sprouty RTK signaling antagonist 4): hypogonadotropic hypogonadism 7 with or without anosmia (OMIM:146110, 1/1)
- FGF17 (fibroblast growth factor 17): hypogonadotropic hypogonadism 7 with or without anosmia (OMIM:146110, 1/1)
- CCDC141 (coiled-coil domain containing 141): hypogonadotropic hypogonadism 7 with or without anosmia (OMIM:146110, 1/1)
- AXL (AXL receptor tyrosine kinase): hypogonadotropic hypogonadism 7 with or without anosmia (OMIM:146110, 1/1)
- GATA4 (GATA binding protein 4): 46,XY partial gonadal dysgenesis (ORPHA:251510, very frequent)
- KISS1R (KISS1 receptor): hypogonadotropic hypogonadism 7 with or without anosmia (OMIM:146110, 1/1)
- FAT4 (FAT atypical cadherin 4): Hennekam syndrome (ORPHA:2136, occasional)
- HS6ST1 (heparan sulfate 6-O-sulfotransferase 1): hypogonadotropic hypogonadism 7 with or without anosmia (OMIM:146110, 1/1)
- GNRHR (gonadotropin releasing hormone receptor): hypogonadotropic hypogonadism 7 with or without anosmia (OMIM:146110, 1/1)
- CHD7 (chromodomain helicase DNA binding protein 7): hypogonadotropic hypogonadism 7 with or without anosmia (OMIM:146110, 1/1)
- PROK2 (prokineticin 2): hypogonadotropic hypogonadism 7 with or without anosmia (OMIM:146110, 1/1)
- WWOX (WW domain containing oxidoreductase): 46,XY partial gonadal dysgenesis (ORPHA:251510, very frequent)
- CYP17A1 (cytochrome P450 family 17 subfamily A member 1): 46,XY difference of sex development due to isolated 17,20-lyase deficiency (ORPHA:90796, very frequent)
- RPL21 (ribosomal protein L21): hypotrichosis 12 (OMIM:615885, 12/13)
- TAC3 (tachykinin precursor 3): hypogonadotropic hypogonadism 7 with or without anosmia (OMIM:146110, 1/1)
- HLA-DRA (major histocompatibility complex, class II, DR alpha): Graham Little-Piccardi-Lassueur syndrome (ORPHA:505, very frequent)
- CYB5A (cytochrome b5 type A): 46,XY difference of sex development due to isolated 17,20-lyase deficiency (ORPHA:90796, very frequent)
- SOX10 (SRY-box transcription factor 10): hypogonadotropic hypogonadism 7 with or without anosmia (OMIM:146110, 1/1)
- DHX37 (DEAH-box helicase 37): 46,XY partial gonadal dysgenesis (ORPHA:251510, very frequent)
- SOX9 (SRY-box transcription factor 9): 46,XY partial gonadal dysgenesis (ORPHA:251510, very frequent)
- FSHB (follicle stimulating hormone subunit beta): Isolated follicle stimulating hormone deficiency (ORPHA:52901, very frequent)
- NR0B1 (nuclear receptor subfamily 0 group B member 1): 46,XY partial gonadal dysgenesis (ORPHA:251510, very frequent)
- DSC3 (desmocollin 3): hereditary hypotrichosis with recurrent skin vesicles (OMIM:613102, 4/4)
- PSMB8 (proteasome 20S subunit beta 8): proteasome-associated autoinflammatory syndrome 1 (OMIM:256040, 2/12)
- FGF8 (fibroblast growth factor 8): hypogonadotropic hypogonadism 7 with or without anosmia (OMIM:146110, 1/1)
- VAMP7 (vesicle associated membrane protein 7): 46,XY partial gonadal dysgenesis (ORPHA:251510, very frequent)
- KCTD1 (potassium channel tetramerization domain containing 1): scalp-ear-nipple syndrome (OMIM:181270, 9/9)
- APCDD1 (APC down-regulated 1): hypotrichosis 1 (OMIM:605389)
- MAP3K1 (mitogen-activated protein kinase kinase kinase 1): 46,XY sex reversal 6 (OMIM:613762); 46,XY partial gonadal dysgenesis (ORPHA:251510, very frequent)
- ADAMTS3 (ADAM metallopeptidase with thrombospondin type 1 motif 3): Hennekam syndrome (ORPHA:2136, occasional)
